Disease: Floating-Betalipoproteinemia
Species: Rattus norvegicus
Database: Rat Genome Database disease ontology annotations
Identifier: DOID:9003556
Parent terms: is a hyperlipoproteinemia type III
Evidence codes: ISO sequence orthology

Genes annotated directly (1):
- Apoe (apolipoprotein E): ISO from ClinVar PMID:10432380
